Organism: Drosophila melanogaster
Source: Alliance of Genome Resources curated wild-type expression

Genes expressed here (1):
- Mmp2 (Matrix metalloproteinase 2): (adult stage, in situ reporter) PMID:23766327

Structure: adult lateral antennal lobe tract
Tract that emerges from the posterior ventral part of the antennal lobe, at the horizontal level of the top of the V glomerulus (ventral root). It runs posteriorly, turns dorsolaterally and runs through the ventrolateral protocerebrum to project to the medial periphery of the lateral horn. It contains axons of antennal lobe projection neurons.
Identifier: FBbt:00003983
Synonyms: lALT; lAPT; lateral antennal lobe-protocerebral tract; oACT; outer antenno-cerebral tract; outer antennocerebral tract
Parent terms: is a adult antennal lobe tract; part of adult cerebral ganglion
